# Prp19 complex

Organism: Canis lupus familiaris
Source: Gene Ontology annotations
Aspect: cellular component
Evidence codes: IBA biological aspect of ancestor; IEA electronic annotation

A protein complex consisting of Prp19 and associated proteins that is involved in the transition from the precatalytic spliceosome to the activated form that catalyzes step 1 of splicing, and which remains associated with the spliceosome through the second catalytic step. It is widely conserved, found in both yeast and mammals, though the exact composition varies. In S. cerevisiae, it contains Prp19p, Ntc20p, Snt309p, Isy1p, Syf2p, Cwc2p, Prp46p, Clf1p, Cef1p, and Syf1p.

Genes annotated directly (4):
- CDC5L (cell division cycle 5 like): part of, IEA; IBA
- ISY1 (ISY1 spliceosome associated protein): part of, IBA
- PRPF19 (pre-mRNA processing factor 19): part of, IEA
- U2AF2 (U2 small nuclear RNA auxiliary factor 2): colocalizes with, IEA

Genes annotated directly: part of, IBA; IEA (9):
- A0A8I3NP67
- A0A8I3PSY8
- BCAS2 (BCAS2 pre-mRNA processing factor)
- CRNKL1 (crooked neck pre-mRNA splicing factor 1)
- CTNNBL1 (catenin beta like 1)
- LOC478184 (pre-mRNA-splicing factor SYF2)
- PLRG1 (pleiotropic regulator 1)
- RBM22 (RNA binding motif protein 22)
- XAB2 (XPA binding protein 2)

Identifier: GO:0000974
Parent terms: is a protein-containing complex
